Organism: Homo sapiens
Source: Harmonizome dataset CTD Gene-Chemical Interactions
Set type: chemical
Association: gene-chemical associations by manual literature curation
Measurement: association by literature curation

Genes (15):
- CCL2 (C-C motif chemokine ligand 2)
- CCL3 (C-C motif chemokine ligand 3)
- CCL4 (C-C motif chemokine ligand 4)
- CCL5 (C-C motif chemokine ligand 5)
- CCR7 (C-C motif chemokine receptor 7)
- CD14 (CD14 molecule)
- CD1A (CD1a molecule)
- CD80 (CD80 molecule)
- CD83 (CD83 molecule)
- CD86 (CD86 molecule)
- CSF2 (colony stimulating factor 2)
- CXCL8 (C-X-C motif chemokine ligand 8)
- IL1RN (interleukin 1 receptor antagonist)
- IL4 (interleukin 4)
- TFRC (transferrin receptor)

Set: MF59 oil emulsion
Link: http://ctdbase.org/detail.go?type=chem&acc=C089950
